transferase complex
Mus musculus, miEAA, miRPathDB GO Cellular component mature

microRNAs (8):
- mmu-miR-344-3p
- mmu-miR-337-3p
- mmu-miR-135b-5p
- mmu-miR-135a-5p
- mmu-miR-496a-3p
- mmu-miR-532-5p
- mmu-miR-344c-3p
- mmu-miR-207
